microRNA: hsa-miR-1269b
Species: Homo sapiens
Database: ENCORI (starBase), predicted sites supported by Argonaute CLIP-seq

Targets (345):
AC022826.2, AC097634.4, ACAP2, ACLY, ADAR, ADCY9, ADD2, ADNP2, AFF1, AGK, AGO1, AGTPBP1, AHCTF1, AHCYL1, AHSA1, AIDA, AL035461.3, ALPK3, ANKIB1, APPBP2, ARID5B, ARL1, ARL10, ARL5B, ATG12,
ATN1, ATRX, ATXN1L, ATXN7L3B, B4GALT6, BAP1, BCCIP, BEND4, BIRC6, BRD10, BRD4, BRWD1, C19orf12, C21orf91, C3orf38, C5, C6orf120, CAAP1, CAB39, CADM3, CAPN2, CBX5, CCDC47, CCND1, CCNJ,
CCNK, CDK12, CEBPA, CEP170B, CFL2, CHST14, CLDN12, CLOCK, CLPTM1, CMYA5, CNOT6L, CNTNAP2, CPEB3, CREB5, CREBBP, CREBZF, CRLF3, CRLS1, CSRNP3, CTNNA1, DAAM1, DACT1, DBF4, DCK, DCP2,
DCTN1, DENND5B, DMTN, DNAJC10, DNAJC6, DNM1, DPH3, DR1, DST, DSTYK, DYRK1A, ECE1, EEF1AKMT3, EFHD2, EFNA1, ELK4, ELMO1, EMC1, EN2, ENG, ENOPH1, EPDR1, EPHA7, EXOC5, EYA3,
FAM117A, FAM219B, FBXO11, FEM1B, FHIP2A, FILIP1L, FMNL3, FNDC3B, FOXJ3, FOXO1, FOXP1, FYRD1, GABRA1, GAP43, GART, GAS1, GDA, GJC1, GLG1, GLO1, GLUD1, GNA13, GPR107, GPR161, GUCD1,
GYS1, H6PD, HEATR5A, HECTD2, HNRNPA1, HSPA12A, IL6ST, IRX2, ITGA3, ITGAV, ITPRIPL2, ITSN1, JCAD, KEAP1, KIAA1143, KIAA1191, KLC2, KLHL15, KLK4, KMT2A, KMT2D, KPNA6, LANCL1, LCOR, LDB3,
LEMD3, LETM1, LIMK2, LIX1L, LMBR1, LPAR3, LRRC20, LRRC58, LRRC59, LRRFIP2, MADD, MAP2, MAP3K21, MAP4, MAP9, MAPK1, MARF1, MARS1, MARVELD1, MBP, MED13L, MEF2D, MET, METTL13, MFF,
MGAT4A, MIDEAS, MKI67, MLEC, MRPS16, MSI2, MXRA7, MYO1B, MYOM1, NCOR2, NCR3LG1, NDUFAF7, NET1, NFAT5, NFE2L1, NFIL3, NHSL3, NID1, NLN, NPTN, NR1D2, NR4A1, NTRK2, NUFIP2, NUP188,
NUP58, NUP62, PAFAH1B2, PAIP2, PDE4B, PDIA4, PDZD2, PEX19, PFAS, PHF21A, PHLDA1, PI15, PIAS2, PIP5K1A, PITPNM2, PLAGL2, PLEKHA2, PM20D2, PON2, PPARA, PPP1R12B, PPTC7, PRKAA2, PRRC2C, PSMA3,
PSMD1, PTAR1, RAB10, RAB11A, RAB5IF, RALY, RANBP10, RAP1A, RAP1B, RAP2C, RAPH1, RASGRP1, RBFOX2, RBM23, RBM26, RC3H1, RDH10, REST, RHOB, RIC1, RIT1, RPL13, RPS6KA3, S1PR1, SCAMP5,
SCML1, SEL1L, SELENOF, SERBP1, SERINC3, SESN3, SETD5, SF3A1, SF3A2, SFSWAP, SH2B3, SLC1A4, SLC26A1, SLC38A2, SMAD5, SMO, SNX30, SOS1, SOX6, SOX7, SPAG9, SPATS2L, SPTLC2, ST8SIA3, STARD9,
STK40, SUCO, SV2B, SYPL1, TAB3, TANC2, TBCK, TBL1XR1, TBX3, TCF12, TCOF1, TCP11L2, TGIF2-RAB5IF, THRAP3, THSD4, THUMPD1, TLCD5, TLE4, TMEM135, TMEM245, TMEM65, TMX3, TNFRSF10D, TNPO1, TPM4,
TPP1, TRA2B, TRIP12, TSPAN3, TTN, UBE2A, UBE2G2, UBE2W, UBR5, USP38, USP8, USP9X, VKORC1L1, VPS13C, VPS35, VSTM2A, WASL, WDCP, WDR12, WDR20, WDR75, WNT5A, WSB2, XBP1, XIRP2,
XPNPEP3, XPO1, YOD1, YRDC, YTHDC1, ZBTB34, ZDHHC2, ZHX1, ZNF189, ZNF263, ZNF281, ZNF33B, ZNF451, ZNF503, ZNF507, ZNF561, ZNF652, ZNF655, ZNF704, ZNF706
